Transcription factor: TBX10 (T-box transcription factor 10)
Species: Homo sapiens
Database: ChEA3 tissue library, hematopoietic
Content: genes co-expressed with the factor in samples of this tissue

Co-expressed genes (300):
HTR1A, LALBA, RP11-498E11.2, MTND4P11, RP11-28O3.1, CHCHD2P5, USP9YP30, RP11-386G11.11, FTHL18P, RP11-536C10.2, TRBV21OR9-2, CTB-186H2.2, OR10G2, APOL5, RP3-437C15.2, SLC6A13, COX6CP5, RP11-336A10.7, UGT1A5, OR6C70, FTH1P27, AC010731.4, TMEM97P1, CTC-457E21.10, RP11-359H3.4,
IL36A, TOMM22P1, RPL23AP40, RHBDF1P1, CTD-2535P7.1, RP11-481N16.1, OR4C1P, MTCO2P25, CTD-2266L18.1, ABCG8, RP11-368J21.3, VWC2L, SIGLEC18P, OR56B3P, RP1-66C13.4, KRT8P38, ARHGAP36, BRD7P6, LL22NC03-102D1.16, KAAG1, RP3-419C19.2, C9orf57, IGHVII-43-1D, RP11-328J14.2, LGALS13,
RP11-160N1.11, RP11-731C17.1, HSPD1P3, KARS1P2, TUBBP8, HLA-P, GPR78, OTOA, LONRF2P2, PHB1P11, IMPDH1P6, PGAM1P4, KPNA7, YPEL5P1, COX5BP2, RP11-489C13.1, PABPC1P8, NXPE2, TTC4P1, GS1-259H13.7, CYB5AP5, AL121657.4, NIP7P2, RP1-8B22.2, TRBV6-9,
OR56A5, PTCHD3, RP11-30M20.1, ITIH6, RP11-846F4.11, AF013593.1, NIPA2P1, THUMPD1P1, KRT74, OACYLP, CT83, TEKTL1, CYLC1, RAC1P1, OSTN, RP11-62L10.1, KRT18P45, OR52E2, OTOP1, CTD-2014N11.3, TMED2, CSN1S1, UQCRC2P1, MTND1P14, IL36G,
OR4G2P, STPG3, ACTR3BP2, ENTR1P1, RP11-361A23.3, IL34, SPDYE20P, RP11-231C18.3, OR1L6, RPS5P7, DPP3P2, ZNF736P11Y, SLC25A15P5, IFNA7, HDGFL1, KLF14, AZGP1P1, CYP2C18, RP11-360A9.3, AC098817.5, AC092578.1, CTD-2312P21.1, SBK2, OR56B4, RP11-809N8.6,
SLC34A3, DGAT2L7P, RP11-486B10.4, OFD1P10Y, IL36RN, OR51A10P, IL20RA, OFD1P6Y, CH507-9B2.2, RP11-864N7.1, SLC27A5, MROH2A, FAM166AP2, HTR4, RBMY2EP, ADGB, GAPDHP26, FAM120B, RP11-747H12.3, NXPH1, OR51A9P, NBPF22P, SLC22A6, RPL17P11, ADI1,
MTRNR2L9, OR5BK1P, NMNAT1P4, COL6A4P1, ALOX12P1, AC002366.3, SERPINB13, RP11-338N12.1, GCSHP1, RP11-295H24.3, RP11-72M10.5, RP11-638I8.1, RP11-744K17.3, RP11-62G11.1, AC112198.1, ACTG1P16, RPL7P34, IHO1, HMGB3P26, LRRC37A12P, OR7E125P, RP11-45P15.2, RP11-63P12.2, RP11-40B20.1, RP11-497J7.1,
PCGF6, RP11-288C17.1, RP11-618M23.1, RP11-56P9.11, CTD-2299I21.1, TPT1P3, RP11-157D18.2, RPS20P1, RP11-455B2.9, RP11-366M4.19, DMRT2, LARP1BP2, TUBBP9, USH1C, RP11-667F9.1, RP1-91J24.1, RP11-257I8.1, AC018641.7, ZNF735, SYT13, RPSAP50, RP11-438O11.1, CSAG4, DUX4L47, DUX4L18,
OR2L3, CTD-2514C3.1, OTOL1, AC023283.1, CNN2P1, DLEC1P1, FUT3, RP11-21I4.2, RP1-154J13.3, SPRR4, RP1-215K18.4, YR211F11.2, RP11-536P16.4, RAB5CP2, RP11-536P16.8, OR4X1, MEMO1P4, OR51A2, OR2V2, NKX1-1, AC002069.6, NMNAT1P5, ELSPBP1, IGLVVI-25-1, RP11-54P19.1,
GCNT1P4, OR51F5P, GAS2L1P1, OR2H4P, CH17-118O6.4, GAST, GPR6, AC007562.1, RP11-263F14.3, OR52J2P, OR51F2, CCT8L2, RP11-31H15.2, OR10D1P, RPL5P21, PCSK1, RP11-402P6.3, RP11-402P6.4, SPMAP2, RP11-325K19.2, FOXN3P1, KLHL38, UBE2MP1, OSBPL9P4, APCS,
COX6B1P6, ADAD1P2, AC097463.1, RFPL4AP1, PRAMEF8, DUXAP6, NEUROD6, MROH2B, ASS1P7, RP11-1379J22.7, BCL9P1, CTC-320C6.1, CGB3, RP11-74D3.2, RAD54L2, RP11-598O8.1, RP11-146E13.5, IL22RA1, FAM187B, KIAA0825, SNX18P1Y, OR2J2, ELOA3BP, ADAM24P, AC084121.17,
HSD3BP5, OR8G5, OR51F4P, RP11-1H8.6, RP11-707E21.1, GPR15LG, ASB9P1, AC004945.1, AC024082.3, RP11-521C20.1, SNCB, OR6V1, AKR1B10P1, HAO2, OPN4, CFHR5, ZNF402P, RP11-462H3.2, BARHL1, ZNF733P, TMEM202, CCDC116, OR7E155P, RP11-432M8.14, OR2L5
